FAD transmembrane transport
Danio rerio, Gene Ontology annotations

The process in which flavin-adenine dinucleotide (FAD) is transported across a membrane. FAD forms the coenzyme of the prosthetic group of various flavoprotein oxidoreductase enzymes, in which it functions as an electron acceptor by being reversibly converted to its reduced form.

Identifier: GO:0035350
Synonyms: FAD membrane transport
Parent terms: is a FAD transport; is a nucleotide transmembrane transport
Aspect: biological process
Evidence codes: IEA electronic annotation

Genes annotated directly (2):
- slc25a17 (solute carrier family 25 member 17): involved in, IEA
- slc25a17l (solute carrier family 25 member 17-like): involved in, IEA
